Organism: Homo sapiens
Source: Harmonizome dataset GeneSigDB Published Gene Signatures
Set type: PubMedID
Association: gene-PubMedID associations by PubMedID of publication reporting gene signature
Measurement: association by data aggregation

Genes (35):
AFF3 ARHGAP1 ARID3A CA5B CAPG CEACAM1 CRYBG1 EXOSC10 GTF2E2 H1-2 H2AC11 H2AC15 H2AC16 H2AC6 H2BC10 H2BC11 H2BC12 H2BC13 H2BC14 H2BC15 H2BC21 H2BC4 H2BC5 H2BC6 MAP3K7
MDN1 NUP98 PRKAB1 RAP1GDS1 RNGTT RPS6KA2 SEC63 SEPTIN8 SNX3 UFL1

Gene set: 15459216-TableA2e
Study: PMID:15459216
Link: http://genesigdb.org/genesigdb/signaturedetail.jsp?signatureId=15459216-TableA2e
